# negative regulation of testosterone biosynthetic process

Organism: Mus musculus
Source: Gene Ontology annotations
Aspect: biological process
Evidence codes: IBA biological aspect of ancestor; IDA direct assay; IEA electronic annotation; IMP mutant phenotype; ISO sequence orthology

Any process that stops, prevents, or reduces the frequency, rate or extent of testosterone biosynthetic process.

Genes annotated directly (4):
- Dkkl1 (dickkopf-like 1): involved in, IMP PMID:18818293
- Fancd2os (Fancd2 opposite strand): involved in, IDA PMID:35798552; IBA
- Ggcx (gamma-glutamyl carboxylase): involved in, IMP PMID:25264202
- Wnt4 (WNT family member 4): involved in, IMP PMID:12949260; IEA; ISO

Identifier: GO:2000225
Parent terms: is a negative regulation of steroid biosynthetic process; is a negative regulation of small molecule metabolic process; is a regulation of testosterone biosynthetic process
Regulates: negatively regulates testosterone biosynthetic process
